Gene list: PMC3164642-ppat.1002213.s008.xls-UP ART-Unnamed 3
Species: Homo sapiens
Database: Enrichr library Rummagene signatures
Study: PMC3164642
Set type: gene sets mined from supplementary tables of open-access papers
Resource: https://rummagene.com/

Labelled up (662):
AACS, AAK1, ABLIM2, ACSL6, ACTR3B, ADAM23, ADARB1, ADCY1, ADGRF5, ADGRL1, ADGRL3, ADRB1, ADTRP, AFAP1L2, AGAP2, AKAP12, AKR1C1, AKR1C2, AKR1C3, AKR1C4, ALDOC, AMIGO1, AMPH, ANKH, ANO3,
ANO5, ANXA3, ANXA6, AP3B2, APC, APOLD1, ARHGAP32, ARHGEF9, ARPC5L, ARPP21, ART3, ASPNAT, ATAD1, ATCAY, ATP1A3, ATP2B1, ATP2B2, ATP2B3, ATP6V1G2, ATP8A2, ATPAF1, ATRNL1, B4GALT6, BAIAP2, BASP1,
BCL11A, BCL11B, BCLAF1, BEX1, BEX2, BHLHE40, BMERB1, BMPER, BSN, BTNL9, BUB1B-PAK6, CA10, CA11, CABP1, CACNA1B, CACNA1E, CACNA2D3, CACNB2, CACNB3, CACNG3, CADPS, CADPS2, CALB1, CALM3, CAMK1D,
CAMK2A, CAMK2B, CAMK2G, CAMK2N2, CAMK4, CAMKV, CAP2, CARMIL1, CBLN2, CBLN4, CCDC3, CCK, CD226, CDC42, CDH10, CDH18, CDK14, CDK5R1, CDK5R2, CDKL5, CDO1, CDS1, CELF2, CELF3, CELF4,
CELF5, CERS6, CHD5, CHGA, CHGB, CHL1, CHML, CHN1, CHRM3, CIBAR1, CIT, CITED2, CLDN10, CNKSR2, CNNM1, CNR1, CNST, CNTN1, CNTNAP1, CNTNAP2, COBLL1, CPE, CPLX1, CPLX2, CPNE4,
CREG2, CRMP1, CRYM, CSMD1, CTNNA2, CTXN1, CTXN3, CUX2, CXCL14, CYB561, CYFIP2, CYP46A1, CYP4X1, CYRIA, DAB1, DACH2, DCLK1, DDN, DDX25, DGKB, DIRAS2, DKK3, DLG3, DLG4, DLGAP1,
DLGAP2, DLX1, DLX2, DMTN, DNM1, DPP10, DPP6, DPY19L2, DPY19L2P1, DPY19L2P2, DZIP1, EDN1, EFNA5, EFNB3, EGR3, EIF5A2, ELAPOR1, ELAVL2, ELAVL4, ELK1, ELMOD1, ELOVL4, ENC1, EPAS1, EPB41L4B,
EPDR1, EPHA3, EPHA4, EPHA7, EPHB6, EPHX4, ERICH3, ESRRG, ETNPPL, FABP3, FAM234B, FARP1, FAT3, FBXL16, FBXO41, FBXW7, FEZF2, FGF13, FHL1, FKBP1B, FKBP3, FLRT2, FLRT3, FLT1, FMN2,
FOXG1, FRMPD4, FRY, FSTL5, FUT1, FXYD6, FXYD6P3, FZD3, GABBR1, GABBR2, GABRA1, GABRA2, GABRA5, GABRB1, GABRB3, GABRD, GABRG2, GAD1, GAD2, GALNT17, GAP43, GDA, GFOD1, GJB6, GLB1L3,
GLRB, GLS, GLS2, GNB5, GNG11, GNG2, GNG3, GOLGA1, GPI, GPM6A, GPR158, GPR22, GPR85, GRAMD1B, GRIA1, GRIA2, GRIA3, GRIA4, GRIK2, GRIN3A, GRK3, GRM1, GRM5, GRM7, GUCY1B1,
GULP1, HAPLN4, HBA1, HBA2, HBB, HBD, HCN1, HEY1, HIF3A, HLF, HMGCLL1, HMGCR, HNRNPA0, HOMER1, HPCA, HPCAL4, HS2ST1, HS6ST2, HS6ST3, HTR2A, HUWE1, IDS, IGSF10, IGSF3, INA,
IPCEF1, IRS1, ITPR1, JAKMIP1, JCAD, JPH3, JPH4, KALRN, KCNA2, KCNAB2, KCNC4, KCND2, KCNIP2, KCNIP4, KCNJ4, KCNK1, KCNMA1, KCNQ2, KCNS1, KCNT2, KCNV1, KCTD1, KIAA0319, KIAA0513, KIAA1217,
KIAA1549L, KIF3C, KIF5A, KIT, KLF12, KLHL29, KLK7, KRT222, L1CAM, LAMB1, LAMP5, LDB2, LGI1, LHX2, LMO3, LMO4, LNX1, LRATD1, LRFN5, LRP8, LRRC7, LRRFIP1, LRRN3, LRRTM4, LUZP1,
LZTS1, MACROD2, MAD2L1, MAGEE1, MAL2, MAP2, MAP3K9, MAP4, MAPK11, MCF2, MCTP1, MDH2, MECOM, MEF2C, MGLL, MICAL2, MICOS10-NBL1, MKX, MLLT11, MOAP1, MORN1, MPPE1, MPPED1, MPPED2, MRAP2,
MRTFB, MXRA7, MYH10, MYO1B, MYRIP, MYT1L, NAALAD2, NAP1L2, NAP1L5, NAPB, NBL1, NCALD, NCDN, NCEH1, NCS1, NDRG4, NDUFAF4, NECAB2, NEDD4L, NEFH, NEFL, NEFM, NEGR1, NELFA, NELL1,
NELL2, NEUROD2, NGEF, NHS, NIPAL2, NMNAT2, NNAT, NPAS2, NPTX1, NPY, NPY1R, NR2F1, NREP, NRGN, NRN1, NRSN1, NRXN1, NSF, NSG1, NSG2, NTN4, NTRK2, NUDT10, NUDT11, NXPH1,
OLA1, OLFM1, OLFM3, OPCML, OPN3, OSBPL10, OSBPL3, PACSIN1, PAK1, PAK3, PAK5, PAK6, PANK1, PANX2, PARM1, PARP8, PARVA, PCDH8, PCLO, PCP4, PCP4L1, PCSK1, PCSK2, PDE1A, PDE4A,
PDP1, PDZD4, PDZRN3, PEG3, PELI3, PGBD5, PGM2L1, PHLDB2, PHYHIP, PIK3R1, PIK3R3, PIP5K1C, PITPNM3, PKIA, PLCB1, PLCB4, PLCH1, PLCL2, PLEKHA6, PLK2, PLPPR4, PNKD, PNMA2, PPFIA4, PPP1R14C,
PPP1R1A, PPP1R1B, PPP3CA, PPP3CB, PPP3R1, PPP4R4, PRDM16, PRICKLE1, PRKAR1B, PRKAR2B, PRKCB, PRKCE, PRKCG, PRRT2, PRRT3, PRXL2A, PSD, PTER, PTK2B, PTPN5, PTPRN, PTPRN2, R3HDM1, RAB12, RAB15,
RAB3A, RAB40C, RAB6B, RAB9B, RALGPS2, RAP1GAP, RAPGEF4, RAPGEFL1, RASD1, RASD2, RASGRP1, RASL11B, RBFOX1, RBM24, RBMS3, REEP1, RFK, RGS4, RGS5, RGS7, RGS7BP, RHBDD2, RIDA, RIMBP2, RIMS1,
RIMS2, RIMS3, RIPOR2, RIT2, ROBO2, RORB, RPH3A, RPRML, RSPO2, RSRP1, RTN1, RUNDC3A, RUNDC3B, RUNX1T1, RUSC1, RYR2, SATB2, SCG3, SCN1A, SCN2A, SCN2B, SCN3A, SCN3B, SCN4B, SCN8A,
SEMA3E, SERGEF, SEZ6L, SH2D5, SH3GL2, SHANK2, SHISAL1, SLC12A5, SLC16A14, SLC17A7, SLC1A1, SLC1A2, SLC25A27, SLC25A36, SLC25A4, SLC2A13, SLC35F1, SLC39A10, SLC4A4, SLC60A1, SLC8A3, SLITRK4, SLITRK5, SNAP25, SNAP91,
SNCB, SNN, SNPH, SNRPN, SNURF, SORBS2, SORCS1, SOX1, SPOCK2, SPRY1, SPTAN1, SRD5A1, SRGAP3, SRRM4, SST, SSTR1, SSTR2, SSX2IP, ST6GAL2, ST6GALNAC5, ST8SIA3, STARD4, STAT4, STEAP2, STMN2,
STMN3, STRBP, STUM, STX1A, STXBP1, STXBP5L, SUB1, SULT4A1, SUSD4, SUSD5, SV2A, SV2B, SV2C, SVOP, SYN1, SYN2, SYNE1, SYNGR1, SYNGR3, SYNPO, SYNPR, SYNRG, SYP, SYT1, SYT13,
SYT4, SYT7, SYTL2, SYTL5, TAC1, TACC2, TAF4B, TAFA1, TAFA2, TAGLN3, TBC1D9, TDRD9, TDRP, TENM2, TESPA1, THEMIS, THRB, THY1, TMEM151B, TMEM35A, TMX4, TNPO2, TOLLIP, TOX, TPBG,
TPM3, TRHDE, TRIB2, TRIM37, TSHZ3, TSPAN13, TSPAN7, TSPOAP1, TSPYL1, TSPYL2, TSPYL6, TTC39B, TTC39C, TTC9, TTC9B, TUBA4A, TUSC3, UNC13A, UNC13C, UNC5A, UNC5D, VIP, VIPR1, VSNL1, VSTM2A,
VSTM2L, VWF, WIF1, WNK2, XK, YWHAH, ZBTB25, ZDHHC23, ZFPM2, ZMAT4, ZNF385B, ZNF697
